Compounds and their targets, Probes & Drugs
Organism: Homo sapiens

PD227083: LEF (biochemical pActivity 5.3); ALDH1A1 (biochemical pActivity 4.4); HPGD (biochemical pActivity 5.35)
PD229353: LEF (biochemical pActivity 5.3); ALDH1A1 (biochemical pActivity 5.1); TSHR (biochemical pActivity 5.4)
Tremorine dihydrochloride: LEF (biochemical pActivity 5.3); LMNA (biochemical pActivity 5.45)
WAY-358437: LEF (biochemical pActivity 5.3); NPSR1 (biochemical pActivity 4.9); HTT (biochemical pActivity 5.65)
WAY-624667: LEF (biochemical pActivity 5.3); SMN1 (biochemical pActivity 7.4)
N-(3,4,5-trihydroxyphenethyl)oleamide: LEF (biochemical pActivity 5.33)
PD229691: LEF (biochemical pActivity 5.35); CTSB (biochemical pActivity 4.14)
WAY-334616: LEF (biochemical pActivity 5.4)
PD221242: LEF (biochemical pActivity 5.4)
picropodophyllin: LEF (biochemical pActivity 5.5); TOP2A (biochemical pActivity 6.31); IGF1R (inhibitor; biochemical pActivity 9.0; drug target)
GNF-PF-600: LEF (biochemical pActivity 5.52)
PD229369: LEF (biochemical pActivity 5.58); CTSB (biochemical pActivity 5.0); KLKB1 (biochemical pActivity 4.22)
ML113: LEF (biochemical pActivity 5.61)
N-(3,4-dihydroxybenzyl)oleamide: LEF (biochemical pActivity 5.66; cellular pActivity 4.82)
Claficapavir: LEF (biochemical pActivity 5.77)
BENZOQUINONIUM: LEF (biochemical pActivity 5.9); CYP1A2 (biochemical pActivity 4.5)
PD228614: LEF (biochemical pActivity 6.0)
BU 226 hydrochloride: LEF (biochemical pActivity 6.0); KDM4E (biochemical pActivity 4.35); CYP1A2 (biochemical pActivity 6.3)
PD217651: LEF (biochemical pActivity 6.05)
PODOPHYLLIN ACETATE: LEF (biochemical pActivity 6.1)
RE-640: LEF (biochemical pActivity 6.1); CYP1A2 (biochemical pActivity 5.3)
PD243385: LEF (biochemical pActivity 6.24)
MEROPENEM: LEF (biochemical pActivity 6.3)
PD027722: LEF (biochemical pActivity 6.3); CYP1A2 (biochemical pActivity 5.6); CYP2D6 (biochemical pActivity 5.3)
FLUROFAMIDE: LEF (biochemical pActivity 6.5)
PD008011: LEF (biochemical pActivity 6.7); CYP1A2 (biochemical pActivity 6.1)
WAY-306970: LEF (biochemical pActivity 7.6); SMN1 (biochemical pActivity 4.9)
PD231221: LEF (biochemical pActivity 8.49)
EGA: LEF (cellular pActivity 5.85); PAGA (cellular pActivity 5.85)
PD008326: LEF (inhibitor)
PD194400: LEPB (inhibitor; covalent; biochemical pActivity 6.07)
G0775: LEPB (inhibitor; covalent; biochemical pActivity 9.36)
ABX: LEUS (biochemical pActivity 6.19)
ganfeborole: LEUS (biochemical pActivity 6.7; cellular pActivity 6.67)
LeuRS-IN-1 hydrochloride: LEUS (biochemical pActivity 7.25); LARS1 (biochemical pActivity 4.41; cellular pActivity 4.71)
Epetraborole: LEUS (inhibitor; drug target)
US8703720, Reference Compound 2: LGALS1 (biochemical pActivity 4.19); LGALS3 (biochemical pActivity 4.23)
olitigaltin: LGALS1 (biochemical pActivity 7.92); LGALS8 (cellular pActivity 4.37); LGALS3 (inhibitor; biochemical pActivity 8.65; cellular pActivity 7.43; drug target)
OTX-008: LGALS1 (inhibitor; biochemical pActivity 5.3)
US8703720, 15: LGALS3 (biochemical pActivity 6.64); LGALS1 (biochemical pActivity 5.72)
